GW580509X
Homo sapiens, DSigDB

Evidence: kinase inhibitor profiling, GSK panel

Targets (4):
- ABL1 (ABL proto-oncogene 1, non-receptor tyrosine kinase): 13.65% of control activity at 1uM; 13.89% of control activity at 1uM; 14.59% of control activity at 1uM; 13.46% of control activity at 1uM
- CLK2 (CDC like kinase 2): 14.03% of control activity at 1uM
- KIT (KIT proto-oncogene, receptor tyrosine kinase): 3.01% of control activity at 1uM
- TNK1 (tyrosine kinase non receptor 1): 9.36% of control activity at 1uM
